# regulation of dendritic spine development

Organism: Homo sapiens
Source: Harmonizome dataset GO Biological Process Annotations 2025
Set type: biological process
Association: gene-biological process associations from curated gene annotations
Measurement: association by literature curation

Any process that modulates the rate, frequency, or extent of dendritic spine development, the process whose specific outcome is the progression of the dendritic spine over time, from its formation to the mature structure. (Gene Ontology, GO_0060998)

Genes (22):
NEURL1 CAMK2B PTPRS SHANK3 TANC2 CPEB3 CAMK1 SHANK1 DLG5 APOE NLGN1 LLPH FMR1 PPFIA2 SRGAP2C ARF6 C21orf91 FOXO6 MEF2C GRIN3A PSEN1 KIF1A

Link: http://amigo.geneontology.org/amigo/term/GO:0060998
